Set: TG(24:1(15Z)/15:0/18:4(6Z,9Z,12Z,15Z))
Species: Homo sapiens
Database: Harmonizome dataset HMDB Metabolites of Enzymes
Link: http://www.hmdb.ca/metabolites/HMDB51943
Set type: metabolite
Association: protein-metabolite associations by manual literature curation
Measurement: association by literature curation

Genes (34):
APOA1, APOA4, APOA5, APOB, APOC3, APOE, CD36, CEL, CES1, CETP, CPT1A, CPT1B, CPT2, DGAT1, DGAT2, LIPA, LIPC, LIPE, LIPF, LIPG, LPL, MGLL, MOGAT1, MOGAT2, MOGAT3,
MTTP, P4HB, PLB1, PNLIP, PNLIPRP1, PNLIPRP2, PNPLA3, PNPLA4, SLC27A1
